Gene list: Rifampicin BOSS
Species: Homo sapiens
Database: Enrichr library DSigDB
Set type: genes related to a drug: targets, kinase assay hits, perturbation signatures and literature links
Resource: http://tanlab.ucdenver.edu/DSigDB/DSigDBv1.0/

Genes (86):
- TDP1 (tyrosyl-DNA phosphodiesterase 1)
- COX8C (cytochrome c oxidase subunit 8C)
- TRAPPC9 (trafficking protein particle complex subunit 9)
- ABCB11 (ATP binding cassette subfamily B member 11)
- CDT1 (chromatin licensing and DNA replication factor 1)
- AATF (apoptosis antagonizing transcription factor)
- SERPINF2 (serpin family F member 2)
- GYPE (glycophorin E (MNS blood group))
- IFNG (interferon gamma)
- GLI2 (GLI family zinc finger 2)
- DDR2 (discoidin domain receptor tyrosine kinase 2)
- TNF (tumor necrosis factor)
- TSPAN1 (tetraspanin 1)
- EMB (embigin)
- CD4 (CD4 molecule)
- PHETA1 (PH domain containing endocytic trafficking adaptor 1)
- SLC52A2 (solute carrier family 52 member 2)
- SLC17A5 (solute carrier family 17 member 5)
- PLXNA3 (plexin A3)
- SUMF2 (sulfatase modifying factor 2)
- CASP3 (caspase 3)
- ATP8A2 (ATPase phospholipid transporting 8A2)
- IL10 (interleukin 10)
- CSF2 (colony stimulating factor 2)
- NFKBIL1 (NFKB inhibitor like 1)
- IL6 (interleukin 6)
- NCOA3 (nuclear receptor coactivator 3)
- BBS9 (Bardet-Biedl syndrome 9)
- ABCG2 (ATP binding cassette subfamily G member 2 (JR blood group))
- ARCN1 (archain 1 coat protein complex I subunit delta)
- HSPD1 (heat shock protein family D (Hsp60) member 1)
- IGLL3P (immunoglobulin lambda like polypeptide 3, pseudogene)
- ALB (albumin)
- GRN (granulin precursor)
- CFB (complement factor B)
- ACKR5 (atypical chemokine receptor 5)
- ABCC2 (ATP binding cassette subfamily C member 2)
- CYP2B6 (cytochrome P450 family 2 subfamily B member 6)
- BFAR (bifunctional apoptosis regulator)
- IFNA1 (interferon alpha 1)
- AHR (aryl hydrocarbon receptor)
- HNF4A (hepatocyte nuclear factor 4 alpha)
- KSR1 (kinase suppressor of ras 1)
- SLCO2B1 (solute carrier organic anion transporter family member 2B1)
- ISYNA1 (inositol-3-phosphate synthase 1)
- SLC25A20 (solute carrier family 25 member 20)
- GSTO1 (glutathione S-transferase omega 1)
- ACOX2 (acyl-CoA oxidase 2)
- SLCO1A2 (solute carrier organic anion transporter family member 1A2)
- HLP (hyperkeratosis lenticularis perstans)
- SLC7A1 (solute carrier family 7 member 1)
- AGRP (agouti related neuropeptide)
- TYRP1 (tyrosinase related protein 1)
- MLLT3 (MLLT3 super elongation complex subunit)
- ADA (adenosine deaminase)
- EHMT2 (euchromatic histone lysine methyltransferase 2)
- ATP8B1 (ATPase phospholipid transporting 8B1)
- NR1I2 (nuclear receptor subfamily 1 group I member 2)
- SGCD (sarcoglycan delta)
- SCN5A (sodium voltage-gated channel alpha subunit 5)
- ABCC3 (ATP binding cassette subfamily C member 3)
- TSC1 (TSC complex subunit 1)
- SCN9A (sodium voltage-gated channel alpha subunit 9)
- CYGB (cytoglobin)
- RNF34 (ring finger protein 34)
- PPIG (peptidylprolyl isomerase G)
- NFE2L2 (NFE2 like bZIP transcription factor 2)
- TPM3 (tropomyosin 3)
- SLC9A6 (solute carrier family 9 member A6)
- OPTN (optineurin)
- AURKB (aurora kinase B)
- VDR (vitamin D receptor)
- CFTR (CF transmembrane conductance regulator)
- IGHV3-16 (immunoglobulin heavy variable 3-16 (non-functional))
- LDHA (lactate dehydrogenase A)
- MPO (myeloperoxidase)
- CYP2C8 (cytochrome P450 family 2 subfamily C member 8)
- PRDX2 (peroxiredoxin 2)
- SLC6A20 (solute carrier family 6 member 20)
- HPD (4-hydroxyphenylpyruvate dioxygenase)
- NR3C1 (nuclear receptor subfamily 3 group C member 1)
- INS (insulin)
- HBB (hemoglobin subunit beta)
- CYREN (cell cycle regulator of NHEJ)
- SLC10A1 (solute carrier family 10 member 1)
- AR (androgen receptor)
